Organism: Mus musculus
Source: miEAA, NPInter mature

microRNAs (12):
mmu-miR-15a-5p, mmu-miR-15b-5p, mmu-miR-16-5p, mmu-miR-1907, mmu-miR-195a-5p, mmu-miR-322-5p, mmu-miR-3473a, mmu-miR-497a-5p, mmu-miR-503-5p, mmu-miR-6342, mmu-miR-6353, mmu-miR-6419

microRNA set: NONMMUG027170
